Organism: Pseudomonas aeruginosa PAO1
Source: Gene Ontology annotations
Aspect: molecular function
Evidence codes: EXP inferred from experiment; IEA electronic annotation

Genes annotated directly (2):
- rmd (oxidoreductase Rmd): enables, EXP PMID:23341552
- dxr (1-deoxy-D-xylulose 5-phosphate reductoisomerase): enables, IEA

GO term: NADPH binding
Binding to the reduced form, NADPH, of nicotinamide-adenine dinucleotide phosphate, a coenzyme involved in many redox and biosynthetic reactions.
Identifier: GO:0070402
Synonyms: NADP (reduced) binding; reduced NADP binding; reduced nicotinamide adenine dinucleotide phosphate binding
Parent terms: is a anion binding; is a NADP binding
